Organism: Homo sapiens
Source: HGNC gene groups

Members (13):
CASP1, CASP10, CASP12, CASP14, CASP16P, CASP2, CASP3, CASP4, CASP5, CASP6, CASP7, CASP8, CASP9

Gene group: Caspases (CASP)
Caspases, or cysteine-aspartic proteases or cysteine-dependent aspartate-directed proteases are a family of cysteine proteases that play essential roles in apoptosis (programmed cell death), necrosis, and inflammation.  Caspases are essential in cells for apoptosis, or programmed cell death, in development and most other stages of adult life, and have been termed 'executioner' proteins for their roles in the cell. Some caspases are also required in the immune system for the maturation of lymphocytes. Failure of apoptosis is one of the main contributions to tumour development and autoimmune diseases; this, coupled with the unwanted apoptosis that occurs with ischemia or Alzheimer's disease, has stimulated interest in caspases as potential therapeutic targets since they were discovered in the mid-1990s.
Identifier: HGNC group 468
